negative regulation of exocytosis
Gallus gallus, Gene Ontology annotations

Any process that stops, prevents, or reduces the frequency, rate or extent of exocytosis.

Identifier: GO:0045920
Synonyms: down regulation of exocytosis; down-regulation of exocytosis; downregulation of exocytosis
Parent terms: is a regulation of exocytosis; is a negative regulation of secretion by cell
Regulates: negatively regulates exocytosis
Child terms with annotated genes: negative regulation of regulated secretory pathway (4); negative regulation of constitutive secretory pathway (1); negative regulation of exosomal secretion (4)
Aspect: biological process
Evidence codes: IEA electronic annotation; ISS sequence or structural similarity

Genes annotated directly (1):
- ANXA1 (annexin A1): involved in, IEA; ISS

Further genes annotated to more specific terms (9):
- VPS4B (vacuolar protein sorting 4 homolog B)
- SYT4 (synaptotagmin 4)
- NCKAP1L (NCK associated protein 1 like)
- RAB33B (RAB33B, member RAS oncogene family)
- RAP1B (RAP1B, member of RAS oncogene family)
- RAB7A (RAB7A, member RAS oncogene family)
- ATP9A (ATPase phospholipid transporting 9A (putative))
- CBARP (CACN beta subunit associated regulatory protein)
- PARK2 (parkin RBR E3 ubiquitin protein ligase)
